Organism: Dictyostelium discoideum
Source: Gene Ontology annotations
Aspect: molecular function
Evidence codes: IEA electronic annotation

Genes annotated directly (1):
- DDB_G0288157 (hypothetical protein): enables, IEA

GO term: peptide deformylase activity
Catalysis of the reaction: formyl-L-methionyl peptide + H2O = formate + methionyl peptide.
Identifier: GO:0042586
Parent terms: is a hydrolase activity, acting on carbon-nitrogen (but not peptide) bonds, in linear amides
